GO term: regulation of Ras protein signal transduction
Species: Candida albicans SC5314
Database: Gene Ontology annotations
Description: Any process that modulates the frequency, rate or extent of Ras protein signal transduction.
Identifier: GO:0046578
Parent terms: is a regulation of small GTPase mediated signal transduction
Regulates: regulates Ras protein signal transduction
Child terms with annotated genes: positive regulation of Ras protein signal transduction (1); negative regulation of Ras protein signal transduction (2)
Aspect: biological process
Evidence codes: IBA biological aspect of ancestor

Genes annotated directly (1):
- TFS1 (Tfs1p): involved in, IBA

Further genes annotated to more specific terms (3):
CAALFM_C207020CA, PDE1, PDE2
